Organism: Candida dubliniensis CD36
Source: Gene Ontology annotations
Aspect: biological process
Evidence codes: IEA electronic annotation

Genes annotated directly (1):
- MYO5 (myosin 5): acts upstream of or within, IEA

GO term: actin cortical patch assembly
Assembly of an actin cortical patch, a discrete actin-containing structure found at the plasma membrane of fungal cells.
Identifier: GO:0000147
Parent terms: is a cellular component assembly; is a cortical actin cytoskeleton organization; is a actin cortical patch organization
